Organism: Candidozyma auris
Source: Gene Ontology annotations
Aspect: molecular function
Evidence codes: IEA electronic annotation

Genes annotated directly: enables, IEA (12):
B9J08_004478 CJI97_004225 CJI97_001722 B9J08_005548 CJI97_004973 CJI97_002721 ERG5 B9J08_001588 CJI97_004538 B9J08_001515 CJI97_001089 B9J08_002668

Further genes annotated to more specific terms (2):
CJI97_004215, CJI97_000262

GO term: oxidoreductase activity, acting on paired donors, with incorporation or reduction of molecular oxygen, reduced flavin or flavoprotein as one donor, and incorporation of one atom of oxygen
Catalysis of an oxidation-reduction (redox) reaction in which hydrogen or electrons are transferred from reduced flavin or flavoprotein and one other donor, and one atom of oxygen is incorporated into one donor.
Identifier: GO:0016712
Parent terms: is a monooxygenase activity; is a oxidoreductase activity, acting on paired donors, with incorporation or reduction of molecular oxygen
Child terms with annotated genes: heme oxygenase (decyclizing) activity (1); squalene monooxygenase activity (1)
